Transcription factor: ZNF616 (zinc finger protein 616)
Species: Homo sapiens
Database: ChEA3 tissue library, all tissues
Content: genes co-expressed with the factor in samples of this tissue

Co-expressed genes (300):
COQ10BP2, INPP5B, ERCC8, MPL, EFCAB14P1, ZNF713, RP11-420K14.3, NXNL1, XXCOS-LUCA11.5, RP11-420K14.6, KRT18P65, RP11-26J3.4, NPHP3, GPR75-ASB3, LYPD6B, UBBP5, RP11-307A17.2, ZNF431, ZFP57, ACTG1P1, PKD1L2, PEX1, ZNF793, OR7D2, HLA-DQB2,
PDCL3P4, TBCCD1, ZNF407, KRT18P19, MRPL42, C12orf43, ZNF462, IQCB2P, KLF2P4, C4orf36, SGCZ, BNIP3P37, ADPRM, RP5-1000K24.2, RPL29P3, SDCBPP3, LDHAL6CP, TMEM145, ATXN7L3B, RP11-1198D22.1, SINHCAF, SET, PCDHA4, NAPEPLD, AKR1C5P,
WDR73, ZBTB8B, FAM221A, UBXN2A, SDCBPP2, RP11-1016B18.1, NDE1P2, RP11-727A23.1, KLF7P1, RP11-242C24.2, ACOXL, RPL19P20, AFG2A, ZSCAN5A, HINFP, C15orf40, H3-3B, HYKK, GLB1L3, RP11-566K19.12, POLR3E, PREX2, RP11-153M7.3, PAPOLG, ZNF850,
CCDC42, TCF23, PAAF1, RPS6KA5, ZMYND19P1, SLC35E3, SLC14A2, IZUMO2, C17orf75, PPIAP26, ASB3, CRBN, HMGB1P48, ZNF829, EBPL, RAD52, AC005094.2, KCNMB3, C9orf85, MCF2L2, RP11-176H8.3, EYS, NANOG, TYW1, OPRK1,
CTC-281F24.3, RPL7P53, PDZD11, HERC2P8, GRAPL, CWF19L2, HTR1D, NPFFR1, FAAP24, ELMOD3, YWHAQP5, XRCC6P5, PRR19, GEMIN6, CLEC4C, FAM197Y6, SDCCAG8, CTD-2521M24.4, OLA1P3, ATP6AP1L, ZBTB8A, ZNF814, ZNF774, C12orf60, TCEANC2,
GTF2E1, RANBP17, MBD5, CCDC30, EXOC3L2, SLC19A2, ZNF714, SLC25A21, RP1-34L19.1, SMIM8, ZNF738, DNAH10OS, RP11-177B4.1, RP11-359H3.1, RP11-217O12.1, ZNF665, LLPH, SLC19A4P, AC110926.4, TSLIG3C, SMYD4, TRMT10B, CHRM5, ASB18, ACTG1P9,
MAP3K7, HERC2P5, TMEM68, CRX, ZNF708, TRIM80P, SPACA6, AASS, RP11-805L22.2, AS3MT, RPL7P61, FTLP1, AMT, ZNF121, CEACAM22P, GVQW1, CATIP, AC092570.3, RPS3AP50, PCDHA9, ODAPH, DRC8, ZDHHC15, SPATA6L, CWC22,
SLC39A10, TRAPPC2, ZNF716, ABHD1, LPO, CTD-3107M8.2, CRPPA, LRRC36, ORC3, FAM227A, SLC16A9, ZKSCAN3, RP11-386G11.11, RPL23AP28, THAP9, ZBTB25, WTIP, ZNF556, TRIM73, ZNF70, OR7E94P, CCDC90B, OPRD1, RP11-428G5.7, CA5A,
AL353898.1, USP44, RAD51D, AGO3, CSPG4P12, FFAR4, RP11-452D2.2, ZNF568, OTOGL, ZFP42, FAM197Y2, HMGB1P8, ZNF382, RP11-85G20.1, RP11-153I24.5, ZNF891, PPIP5K2, CDK5RAP1, PDE6A, ZNF564, MPV17L, RP11-956J14.2, RPL23AP32, PAICSP7, RPL7P20,
FBXO36, EIF4E, FOXL2NB, ZNF347, RHBG, ZNF543, CYP3A43, RGSL1, CHAF1B, AC009120.8, CRYBB2P1, PSMD10P2, LYRM4, USHBP1, YTHDF2, ZNF208, TMEM78, PPP5D1P, FAM9B, TOGARAM2, CA6, SLC60A2, C5AR2, ARHGAP28, RP11-492D6.3,
SLC9A4, TEFM, SSBP2, BTF3L4P2, RCHY1, MORN3, HEATR4, BCAS4, C2orf92, ZNF253, MTFMT, VSIG1, KRT18P10, REDIC1, DMC1, CMB9-22P13.1, UNGP1, FAHD2A, ZNF525, RPS4XP9, GUSBP5, MRPS17P1, AC156455.2, SCN11A, IDH1,
ZNF7, AP4S1, XPNPEP3, DFFA, RP11-339B9.1, NUDT9, ATP5F1AP10, RPL34P23, ZNF445, RP1-164F3.8, WNT9B, LINC02898, AC016712.1, ZNF785, KPNA5, GRAMD4P3, GYG2P1, PACRGL, SLC37A3, ZC3H12B, GTF2IRD2, LINC00680, FBXO27, HCAR1, FAM9C
